Gene set: Recurrent respiratory papillomatosis
Species: Homo sapiens
Database: Enrichr library DisGeNET
Set type: genes associated with a disease
Resource: https://www.disgenet.org

Genes (11):
CCL1 CCL17 CCL18 CCL20 CCL22 CD274 HLA-DQB1 HLA-DRB1 LOC105369230 SEC14L2 TAP1
